RHBDF2
Homo sapiens, miEAA, miRTarBase mature

microRNAs (40):
hsa-let-7a-5p hsa-let-7b-5p hsa-let-7c-5p hsa-let-7d-5p hsa-let-7e-5p hsa-let-7f-5p hsa-let-7g-5p hsa-let-7i-5p hsa-miR-2467-3p hsa-miR-3125 hsa-miR-3150b-3p hsa-miR-3179 hsa-miR-3202 hsa-miR-335-5p hsa-miR-3622b-5p hsa-miR-3916 hsa-miR-4253 hsa-miR-4257 hsa-miR-4266 hsa-miR-4436b-3p hsa-miR-4458 hsa-miR-4476 hsa-miR-4500 hsa-miR-4632-5p hsa-miR-4688
hsa-miR-4695-5p hsa-miR-4779 hsa-miR-4784 hsa-miR-583 hsa-miR-615-3p hsa-miR-6735-5p hsa-miR-6743-5p hsa-miR-6859-5p hsa-miR-6862-5p hsa-miR-6876-5p hsa-miR-6879-5p hsa-miR-7-5p hsa-miR-765 hsa-miR-7843-5p hsa-miR-98-5p
